regulation of transcription from rna polymerase ii promoter in response to hypoxia
Homo sapiens, Harmonizome dataset GO Biological Process Annotations

Any process that modulates the frequency, rate or extent of transcription from an RNA polymerase II promoter as a result of a hypoxia stimulus. (Gene Ontology, GO_0061418)

Link: http://amigo.geneontology.org/amigo/term/GO:0061418
Set type: biological process
Association: gene-biological process associations from curated gene annotations
Measurement: association by literature curation

Genes (29):
RPS27A, CITED2, EGLN1, VEGFA, UBE2D3, ELOB, BACH1, CREBBP, EPO, UBC, RBX1, SIRT2, UBE2D1, ELOC, HIF3A, EPAS1, EGLN2, UBE2D2, ARNT, VHL, UBB, EP300, NOTCH1, CA9, EGLN3,
HIF1AN, HIF1A, UBA52, CUL2
